Pathway: Hedgehog signaling pathway
Species: Mus musculus
Database: PANTHER Pathway, Enrichment Map gene sets
Identifier: P00025
Note: members projected from human orthologs

Genes (10):
Btrc, Crebbp, Fbxw11, Gli1, Gli3, Ptch1, Shh, Smo, Stk36, Sufu
